EIF2S3 (Homo sapiens): relations recorded in curated interaction databases

EIF2S3 interacts with AAR2 (BioGRID) [PMID 28515276]; ABCE1 (BioGRID) [PMID 35271311]; ABCF2 (BioGRID) [PMID 26344197]; ACE2 (BioGRID) [PMID 36057605]; ADAL (IntAct) [PMID 32814053]; AGR2 (BioGRID) [PMID 30575818]; AIMP1 (BioGRID) [PMID 22863883]; AIP (BioGRID) [PMID 22863883]; AKAP1 (BioGRID) [PMID 34079125]; ANAPC2 (BioGRID) [PMID 34079125]; ARF4 (BioGRID) [PMID 35844135]; ARL4D (BioGRID) [PMID 35844135]; ASIC4 (IntAct) [PMID 32814053]; ATG4B (BioGRID) [PMID 35271311]; ATXN2 (BioGRID) [PMID 35271311]; BAHD1 (IntAct) [PMID 32814053]; BAP1 (BioGRID) [PMID 35446349]; BIRC3 (BioGRID) [PMID 30948266]; BRD4 (BioGRID) [PMID 31239290]; BRD7 (BioGRID) [PMID 30940648]; BTF3 (BioGRID) [PMID 33644029]; BTRC (BioGRID) [PMID 36199071]; C1orf131 (BioGRID) [PMID 26472760]; CAND1 (IntAct/BioGRID) [PMID 21145461]; CAPZB (BioGRID) [PMID 35271311].
EIF2S3 interacts with CASP4 (IntAct/BioGRID) [PMID 17353931]; CCAR2 (BioGRID) [PMID 22863883]; CCNF (BioGRID) [PMID 33729478, 36114006]; CD274 (BioGRID) [PMID 32941674]; CD74 (IntAct/BioGRID) [PMID 30833792]; CDC123 (BioGRID) [PMID 33961781, 35031321, 35271311]; CDC5L (IntAct) [PMID 20467437]; CDC73 (BioGRID) [PMID 27462432]; CDH1 (BioGRID) [PMID 25468996]; CDK2 (BioGRID) [PMID 21319273]; CDK9 (BioGRID) [PMID 26209609]; CDKN1A (IntAct) [PMID 32814053]; CFTR (IntAct) [PMID 31324722, 36012204]; CUL3 (BioGRID) [PMID 35563538]; CYLD (BioGRID) [PMID 27591049]; DCC (IntAct/BioGRID) [PMID 20434207]; DDRGK1 (BioGRID) [PMID 32807901]; DDX60 (IntAct/BioGRID) [PMID 30833792]; DHFR2 (BioGRID) [PMID 34079125]; DHX9 (BioGRID) [PMID 35271311]; DNAJA1 (BioGRID) [PMID 22863883]; DNAJC7 (IntAct/BioGRID) [PMID 26496610, 33957083]; DPF1 (IntAct) [PMID 32814053]; DRG1 (BioGRID) [PMID 35271311]; DST (BioGRID) [PMID 35831314].
EIF2S3 interacts with DUX4 (IntAct/BioGRID) [PMID 26816005]; E2F4 (BioGRID) [PMID 35253629]; EEF1E1 (BioGRID) [PMID 22863883]; EFTUD2 (BioGRID) [PMID 28515276]; EIF1 (BioGRID) [PMID 35271311]; EIF1B (IntAct/BioGRID) [PMID 17353931]; EIF2A (BioGRID) [PMID 35831314]; EIF2B1 (IntAct/BioGRID) [PMID 31048492, 35271311]; EIF2B2 (IntAct/BioGRID) [PMID 31048492, 35271311]; EIF2B3 (IntAct/BioGRID) [PMID 31048492, 35271311]; EIF2B4 (IntAct/BioGRID) [PMID 31048492, 35271311]; EIF2B5 (IntAct/BioGRID) [PMID 31048492, 35271311]; EIF2S1 (IntAct/BioGRID) [PMID 16288713, 22863883, 22939629, 26344197, 30699057, 31048492 and 4 more]; EIF2S2 (IntAct/BioGRID) [PMID 16288713, 26186194, 26344197, 28514442, 33961781, 35031321 and 2 more]; EIF3A (BioGRID) [PMID 35271311]; EIF3B (BioGRID) [PMID 35271311]; EIF3C (BioGRID) [PMID 35271311]; EIF3CL (BioGRID) [PMID 35271311]; EIF3D (BioGRID) [PMID 35271311]; EIF3E (BioGRID) [PMID 35271311]; EIF3G (BioGRID) [PMID 35271311]; EIF3H (BioGRID) [PMID 35271311]; EIF3I (BioGRID) [PMID 35271311]; EIF3K (BioGRID) [PMID 35271311]; EIF3L (BioGRID) [PMID 35271311].
EIF2S3 interacts with EIF3M (BioGRID) [PMID 35271311]; EIF4A1 (BioGRID) [PMID 35271311]; EIF4E (BioGRID) [PMID 35271311]; EIF4G3 (BioGRID) [PMID 35271311]; EIF5 (BioGRID) [PMID 35271311]; EIF6 (BioGRID) [PMID 34079125]; ELAVL1 (BioGRID) [PMID 19322201]; ENY2 (BioGRID) [PMID 35271311]; ESR1 (IntAct/BioGRID) [PMID 31527615]; ESR2 (BioGRID) [PMID 29509190]; EZH2 (BioGRID) [PMID 36517590]; FANCI (BioGRID) [PMID 35831314]; FASTKD1 (IntAct) [PMID 32814053]; FBXW7 (BioGRID) [PMID 33658012]; FN1 (IntAct/BioGRID) [PMID 19738201]; FURIN (BioGRID) [PMID 34709727]; FZR1 (BioGRID) [PMID 33306668]; G3BP2 (BioGRID) [PMID 35271311]; GABPB1 (IntAct) [PMID 32814053]; GATA4 (BioGRID) [PMID 35182466]; GH1 (IntAct) [PMID 17353931]; GLDC (BioGRID) [PMID 34244482]; GLUD1 (BioGRID) [PMID 35271311]; GNL3 (BioGRID) [PMID 35271311]; GRAMD4 (BioGRID) [PMID 34841685].
EIF2S3 interacts with GRK5 (BioGRID) [PMID 22952844]; GSPT1 (BioGRID) [PMID 35271311]; GTPBP1 (BioGRID) [PMID 26344197]; H1-10 (BioGRID) [PMID 35271311]; HBS1L (BioGRID) [PMID 26344197]; HDAC6 (BioGRID) [PMID 35676659]; HDGF (IntAct/BioGRID) [PMID 21907836]; HLA-B (IntAct) [PMID 17353931]; HNF4A (BIND) [PMID 14988562]; HRAS (IntAct) [PMID 30194290]; HTT (IntAct) [PMID 32814053]; IFI16 (BioGRID) [PMID 31665637]; IFITM1 (BioGRID) [PMID 34709727]; IFITM3 (BioGRID) [PMID 34709727]; IGF2BP3 (BioGRID) [PMID 35031058, 35271311]; IKBKE (IntAct) [PMID 17353931]; ILF2 (BioGRID) [PMID 35831314]; ILF3 (BioGRID) [PMID 35271311, 35831314]; IMPDH2 (BioGRID) [PMID 22863883]; INCA1 (IntAct) [PMID 32814053]; IQGAP1 (BioGRID) [PMID 22863883]; ITFG1 (BioGRID) [PMID 25437307]; JUN (IntAct) [PMID 25609649]; KRAS (IntAct/BioGRID) [PMID 27684187, 30194290]; KRT17 (BioGRID) [PMID 29859926].
EIF2S3 interacts with KTN1 (BioGRID) [PMID 35271311]; LAMTOR1 (BioGRID) [PMID 34079125]; LARP1 (BioGRID) [PMID 35271311]; LARP4B (IntAct) [PMID 32814053]; LGALS9 (BioGRID) [PMID 31995728]; LRRK2 (IntAct) [PMID 31046837]; MAB21L2 (IntAct/BioGRID) [PMID 30833792]; MAP1B (BioGRID) [PMID 35777956]; MAP2K2 (IntAct/BioGRID) [PMID 32707033]; MAP3K5 (IntAct) [PMID 32814053]; MAPK6 (IntAct/BioGRID) [PMID 23602568]; MAPT (IntAct/BioGRID) [PMID 26269332, 35063084, 36634849]; MAX (BIND) [PMID 12808131]; MERTK (IntAct/BioGRID) [PMID 35384245]; METAP2 (BioGRID/HPRD) [PMID 8098621, 35271311]; METTL15 (IntAct) [PMID 32814053]; MTDH (BioGRID) [PMID 35271311]; MTIF2 (BioGRID) [PMID 35831314]; MYC (BIND/BioGRID) [PMID 12808131, 35013218, 36424410]; MYCN (BioGRID) [PMID 35013218]; NAA40 (BioGRID) [PMID 33916271]; NCAPH (BioGRID) [PMID 35271311]; NCBP2 (IntAct) [PMID 32960270]; NDN (IntAct/BioGRID) [PMID 32529326]; NDRG1 (IntAct/BioGRID/HPRD) [PMID 17220478].
EIF2S3 interacts with NEK4 (IntAct/BioGRID) [PMID 25798074]; NF2 (BioGRID) [PMID 26549023]; NFX1 (BioGRID) [PMID 31059266]; NOP56 (IntAct/BioGRID) [PMID 26496610]; NPM1 (BioGRID) [PMID 35271311]; NR2C2 (BioGRID) [PMID 30463901]; NRAS (IntAct/BioGRID) [PMID 30194290]; NTRK1 (BioGRID) [PMID 25921289]; NUFIP2 (BioGRID) [PMID 35271311]; NUPR1 (BioGRID) [PMID 32780723]; OTUD7B (IntAct) [PMID 32814053]; PA2G4 (BioGRID) [PMID 35271311]; PABPC1 (BioGRID) [PMID 35271311]; PABPC4 (BioGRID) [PMID 35271311]; PAK4 (IntAct) [PMID 29100370]; PARP1 (BioGRID) [PMID 35013556]; PCDH7 (BioGRID) [PMID 36762613]; PELI3 (IntAct) [PMID 32814053]; PER1 (IntAct) [PMID 32814053]; PHB1 (BioGRID) [PMID 27025967]; PHLPP1 (BioGRID) [PMID 33397691]; PLD3 (BioGRID) [PMID 22863883]; PLEKHA4 (BioGRID) [PMID 31091453]; POLR1B (BioGRID) [PMID 26344197]; POLR2C (BioGRID) [PMID 34079125].
EIF2S3 interacts with POLR3F (IntAct) [PMID 32814053]; PPP1R15A (IntAct) [PMID 29109149]; PRKAB1 (IntAct) [PMID 17353931]; PRKDC (BioGRID) [PMID 35831314]; PRKN (BioGRID) [PMID 35256949, 35509820]; PRMT1 (BioGRID) [PMID 34728620]; PRMT7 (BioGRID) [PMID 30699057]; PRPF8 (BioGRID) [PMID 28515276]; PRRC2A (BioGRID) [PMID 35271311]; PSMD14 (BioGRID) [PMID 30745168]; PSPC1 (BioGRID) [PMID 35271311]; PYM1 (BioGRID) [PMID 26344197]; QARS1 (BioGRID) [PMID 22863883]; RAB4A (BioGRID) [PMID 37232246]; RABGGTA (BioGRID) [PMID 35831314]; RACK1 (BioGRID) [PMID 35271311]; RAD21 (BioGRID) [PMID 22145905]; RAF1 (IntAct) [PMID 37045861]; RANGRF (IntAct) [PMID 32814053]; RARA (BioGRID) [PMID 35271311]; RARS1 (BioGRID) [PMID 22863883]; RASSF1 (IntAct) [PMID 32814053]; RBM39 (BioGRID) [PMID 35271311]; RBM42 (BioGRID) [PMID 35271311]; RBM8A (BioGRID) [PMID 35271311].
EIF2S3 interacts with RIOK1 (BioGRID) [PMID 21081503]; RIPK4 (IntAct/BioGRID) [PMID 32707033]; RMC1 (IntAct/BioGRID) [PMID 33144569]; RNF2 (BioGRID) [PMID 24457600]; RNF8 (BioGRID) [PMID 35831895]; RPL10 (BioGRID) [PMID 35271311]; RPL10A (BioGRID) [PMID 35271311]; RPL11 (BioGRID) [PMID 35271311]; RPL13 (BioGRID) [PMID 35271311]; RPL13A (BioGRID) [PMID 35271311]; RPL14 (BioGRID) [PMID 35271311]; RPL17 (BioGRID) [PMID 35271311]; RPL18 (BioGRID) [PMID 35271311]; RPL19 (BioGRID) [PMID 35271311]; RPL21 (BioGRID) [PMID 35271311]; RPL22 (BioGRID) [PMID 35271311]; RPL23A (BioGRID) [PMID 35271311]; RPL24 (BioGRID) [PMID 35271311]; RPL26L1 (BioGRID) [PMID 35271311]; RPL27 (BioGRID) [PMID 35271311]; RPL27A (BioGRID) [PMID 35271311]; RPL28 (BioGRID) [PMID 35271311]; RPL3 (BioGRID) [PMID 35271311]; RPL30 (BioGRID) [PMID 35271311]; RPL31 (BioGRID) [PMID 35271311].
EIF2S3 interacts with RPL32 (BioGRID) [PMID 35271311]; RPL34 (BioGRID) [PMID 35271311]; RPL35 (BioGRID) [PMID 35271311]; RPL36 (BioGRID) [PMID 35271311]; RPL38 (BioGRID) [PMID 35271311]; RPL39 (BioGRID) [PMID 35271311]; RPL4 (BioGRID) [PMID 35271311]; RPL5 (BioGRID) [PMID 35271311]; RPL6 (BioGRID) [PMID 35271311]; RPL7 (BioGRID) [PMID 35271311]; RPL7A (BioGRID) [PMID 35271311]; RPL8 (BioGRID) [PMID 35271311]; RPL9 (BioGRID) [PMID 35271311]; RPL9P7 (BioGRID) [PMID 35271311]; RPL9P8 (BioGRID) [PMID 35271311]; RPLP0 (BioGRID) [PMID 35271311]; RPLP1 (BioGRID) [PMID 35271311]; RPLP2 (BioGRID) [PMID 35271311]; RPS11 (BioGRID) [PMID 35271311]; RPS12 (BioGRID) [PMID 35271311]; RPS13 (BioGRID) [PMID 35271311]; RPS14 (BioGRID) [PMID 35271311]; RPS15A (BioGRID) [PMID 35271311]; RPS16 (BioGRID) [PMID 35271311]; RPS17 (BioGRID) [PMID 35271311].
EIF2S3 interacts with RPS18 (BioGRID) [PMID 35271311]; RPS19 (BioGRID) [PMID 35271311]; RPS2 (BioGRID) [PMID 35271311]; RPS20 (BioGRID) [PMID 35271311]; RPS21 (BioGRID) [PMID 35271311]; RPS23 (BioGRID) [PMID 35271311]; RPS24 (BioGRID) [PMID 35271311]; RPS25 (BioGRID) [PMID 35271311]; RPS26 (BioGRID) [PMID 35271311]; RPS27 (BioGRID) [PMID 35271311]; RPS27L (BioGRID) [PMID 35271311]; RPS28 (BioGRID) [PMID 35271311]; RPS29 (BioGRID) [PMID 35271311]; RPS3 (BioGRID) [PMID 35271311]; RPS3A (BioGRID) [PMID 35271311]; RPS4X (BioGRID) [PMID 26344197, 35271311]; RPS5 (BioGRID) [PMID 35271311]; RPS6 (BioGRID) [PMID 35271311]; RPS6KB2 (BioGRID) [PMID 30320934]; RPS7 (BioGRID) [PMID 35271311]; RPS8 (BioGRID) [PMID 35271311]; RPS9 (BioGRID) [PMID 35271311]; SERBP1 (BioGRID) [PMID 35271311]; SKIC2 (BioGRID) [PMID 35271311]; SNRNP70 (BioGRID) [PMID 29802200].
EIF2S3 interacts with SNW1 (IntAct) [PMID 20467437]; SPATA12 (IntAct) [PMID 32814053]; SPATS1 (IntAct) [PMID 32814053]; SPRTN (BioGRID) [PMID 33567341]; SQSTM1 (BioGRID) [PMID 33545068]; SRP19 (BioGRID) [PMID 35271311]; SRP54 (BioGRID) [PMID 35271311]; SRP68 (BioGRID) [PMID 35271311]; SRP72 (BioGRID) [PMID 35271311]; SRP9 (BioGRID) [PMID 35271311]; STAU1 (BioGRID) [PMID 30948266]; STIP1 (BioGRID) [PMID 33239621]; STK38L (IntAct) [PMID 30108113]; SUB1 (BioGRID) [PMID 26344197]; SYNCRIP (IntAct) [PMID 32814053]; TAF1 (BIND) [PMID 12808131]; TAF8 (IntAct) [PMID 32814053]; TARDBP (BioGRID) [PMID 20020773]; TENT5D (BioGRID) [PMID 35271311]; TIPARP (BioGRID) [PMID 35439318]; TP53 (BioGRID) [PMID 31152661]; TRAF6 (IntAct) [PMID 17353931]; TRIM23 (BioGRID) [PMID 35844135]; TRIM25 (BioGRID) [PMID 29117863]; TRIM28 (BioGRID) [PMID 29955894, 35831314].
EIF2S3 interacts with TRIM31 (BioGRID) [PMID 34650049]; TRIM67 (BioGRID) [PMID 36215168]; TRIO (BioGRID) [PMID 36736316]; UBE2A (IntAct) [PMID 32814053]; UBE2O (BioGRID) [PMID 36273042]; UFL1 (BioGRID) [PMID 32807901]; UGGT1 (BioGRID) [PMID 35831314]; UNK (BioGRID) [PMID 25737280]; VCP (BioGRID) [PMID 35562734]; VPS26A (BioGRID) [PMID 35831314]; WBP1L (IntAct) [PMID 32814053]; WDR5 (BioGRID) [PMID 33022573]; XPO1 (BioGRID) [PMID 26673895]; XRCC5 (BioGRID) [PMID 35831314]; XRCC6 (BioGRID) [PMID 35831314]; ZC3H18 (BioGRID) [PMID 29298432]; ZDHHC5 (IntAct) [PMID 31402609]; ZKSCAN3 (IntAct) [PMID 32814053]; ZNF829 (IntAct) [PMID 32814053]; ZRANB1 (BioGRID) [PMID 35944360].
EIF2S3 is in a complex with EIF2S1 (IntAct/CORUM) [PMID 9442054, 14681455, 16288713, 18639529, 23063529]; EIF2S2 (IntAct/CORUM) [PMID 9442054, 14681455, 16288713, 18639529, 23063529]; ILF2 (CORUM) [PMID 9442054]; ILF3 (CORUM) [PMID 9442054]; PRKDC (CORUM) [PMID 9442054]; XRCC5 (CORUM) [PMID 9442054]; XRCC6 (CORUM) [PMID 9442054].